# PCK1 (phosphoenolpyruvate carboxykinase 1)

Organism: Homo sapiens
Source: KEA3, PhosphoSitePlus 2021 library
Content: substrates from PhosphoSitePlus

Substrates (2):
- INSIG1 (insulin induced gene 1)
- INSIG2 (insulin induced gene 2)
